Organism: Homo sapiens
Source: Probes & Drugs

Targets (4):
- ADRA1A (adrenoceptor alpha 1A): cellular pActivity 8.59
- ADRA2A (adrenoceptor alpha 2A): cellular pActivity 9.64
- ADRA2B (adrenoceptor alpha 2B): cellular pActivity 6.79
- ADRA2C (adrenoceptor alpha 2C): cellular pActivity 7.67

Compound: α2A-AR agonist 1
